positive regulation of vesicle fusion
Dictyostelium discoideum, Gene Ontology annotations

Any process that activates or increases the frequency, rate or extent of vesicle fusion.

Identifier: GO:0031340
Synonyms: up regulation of vesicle fusion; up-regulation of vesicle fusion; upregulation of vesicle fusion
Parent terms: is a positive regulation of organelle organization; is a regulation of vesicle fusion; is a positive regulation of transport
Regulates: positively regulates vesicle fusion
Aspect: biological process
Evidence codes: IBA biological aspect of ancestor; IDA direct assay

Genes annotated directly (2):
- DDB_G0269546 (C2 calcium-dependent membrane targeting domain-containing protein): involved in, IBA
- p2xA (P2X receptor): involved in, IDA (occurs in plasma membrane) PMID:24335649
